H3K36me3_H1 Derived Mesenchymal Stem Cells
Homo sapiens, Harmonizome dataset Roadmap Epigenomics Histone Modification Site Profiles

Set type: histone modification site profile
Association: gene-histone modification site profile associations by modification of histone near gene in cell or tissue
Measurement: histone DNA-binding by ChIP-seq

Genes (538):
ABHD18, ACAT2, ACTL7A, ACTR8, ADAM32, ADCY8, ADGRG1, ADIRF, ADNP, ADRA1A, ADRA2A, AGBL2, AGER, AGRP, ANGPTL8, ANTKMT, APOC2, ARF6, ARPC3, ARRDC2, ASPRV1, ATP1A3, AURKAP1, AVP, B3GAT3,
BASP1, BASP1-AS1, BEND7, BIN3, BIRC7, BKGD, BLOC1S2, BMP7, BPIFB4, BRICD5, BRSK2, BTN2A2, C1QL2, C1QL4, C3, C3orf70, C5orf52, C9orf50, C9orf78, CA6, CABP2, CACNA1E, CALHM1, CALML5, CAMK2B,
CARMIL2, CATSPER2, CATSPERE, CCDC144NL, CCDC17, CCDC9B, CCNI2, CD24, CDH23, CDH26, CDK13, CDK18, CDKN2AIP, CDRT15P1, CDX2, CEP43, CES5AP1, CFAP46, CFAP90, CH25H, CHAD, CHEK1, CHST13, CHST8, CLDN3,
CLDN4, CLDN6, CLN6, CMTM2, CSNK1G2-AS1, CST2, CTHRC1, CTRL, CTSH, CTSK, CYP26C1, CYP27C1, CYP2D7, DBX1, DCAF4L1, DDI2, DDIT3, DDX17, DDX56, DENND1C, DGCR5, DHRS13, DIPK2A, DLK1, DLX1,
DLX3, DPRXP4, DPYSL5, DSCR10, DSTNP2, DTD2, DUSP22, EEF1A1, EFNA5, EGFL7, EGFR, EMID1, EMX1, ENHO, EP400P1, ERVK13-1, FAM110C, FAM110D, FAM131C, FAM193A, FAM217B, FAM78A, FBXL6, FBXO2, FBXO4,
FBXO44, FCHSD1, FGF21, FGF4, FKBP1AP1, FLJ33534, FLJ42393, FLVCR1, FLVCR1-DT, FOXI2, FRG1, FTCD, FTH1, FUT7, FZD8, GABPB2, GABRR2, GCNA, GDF5, GDI1, GJA3, GLI2, GLIS3-AS1, GP1BA, GPAA1,
GPR151, GPR183, GPR21, GPR61, GRAMD1B, GRK1, GSG1L, GTF2A2, GUSBP5, GZF1, HACL1, HAR1B, HEBP1, HNRNPA0, HOOK2, HOXA6, HOXC10, HOXC11, HPR, HS3ST2, HSF5, HSPA2, HSPB7, HSPB9, HTR1B,
HTR7P1, HTRA1, HUS1B, HVCN1, IDH2, IGSF8, INA, INGX, ITGA2B, KCNAB3, KCNB1, KCNE1, KCNG1, KCNS2, KCTD11, KLC1, KLHL8, KRT10, KRT19P2, KRTAP4-6, LAG3, LAT, LDHA, LDHAL6A, LEFTY1,
LFNG, LGALS4, LHX9, LIMD1, LIMS2, LINC00313, LINC00588, LINC01599, LMTK3, LOC100128176, LOC100131691, LOC100132891, LOC100335030, LOC100505716, LOC100506472, LOC100506548, LOC113230, LOC151484, LOC284009, LOC375196, LOC401052, LOC440461, LOC646471, LOXL1, LPIN1,
LRRC20, LRRC37B, MACROD1, MATN1, MELTF-AS1, MFSD11, MGAT5, MGC16142, MIR103A2, MIR107, MIR10B, MIR1178, MIR1180, MIR1182, MIR1231, MIR1244-1, MIR1278, MIR1287, MIR135A1, MIR144, MIR17, MIR181B2, MIR18A, MIR19A, MIR19B1,
MIR20A, MIR2116, MIR29B1, MIR3121, MIR3126, MIR3127, MIR3132, MIR3150A, MIR3150B, MIR3158-2, MIR328, MIR3667HG, MIR3687-1, MIR369, MIR3911, MIR3940, MIR412, MIR429, MIR4292, MIR4309, MIR4315-1, MIR4315-2, MIR451A, MIR451B, MIR4653,
MIR4664, MIR4667, MIR4683, MIR4696, MIR4706, MIR4712, MIR4723, MIR4731, MIR4783, MIR492, MIR636, MIR637, MIR642A, MIR643, MIR659, MIR668, MIR744, MIR877, MIR92A1, MIR936, MIR938, MKRN9P, MKX, MLC1, MLNR,
MMP11, MMP25, MNMIP1, MPDU1, MPST, MRS2P2, MST1R, MUC1, MUC5B, MYBPHL, MYG1, MYLK3, MYMK, MYOG, MYRIP, NAA30, NANOS3, NAP1L5, NAV1, NCEH1, NDRG4, NDUFB2, NEFL, NFATC1, NID2,
NPAS1, NPBWR2, NPM2, NTN1, OCLM, OGG1, OR4F13P, OTOP1, PADI6, PALD1, PAQR7, PAQR9, PAX1, PBXIP1, PCDH7, PCDHGA11, PCDHGA12, PCDHGC5, PCSK6, PCYOX1L, PDE12, PENK, PGGHG, PHOX2A, PITPNM2,
PJVK, PLCB2, PLCD1, PLD4, PODXL2, POLR1G, POM121L12, POMGNT1, POU4F2, POU4F3, PPDPF, PPM1N, PPOX, PPP1R13L, PPP1R1A, PPP1R27, PPP4C, PRDM6, PRKD2, PRKRA, PRLHR, PRPH, PRR25, PTCHD4, PTGES,
PTPN18, PTPRJ, PURB, PYDC1, PYY2, RANGRF, RASIP1, RBM33, RBM44, RC3H1, RIC8A, RNF112, RNF113B, RPA4, RPL13AP6, RPL19, RPLP1, RPP25, RRM2, RSPO3, S100P, SACK1A, SACK1F, SCARNA5, SCIMP,
SCNN1D, SEBOX, SEC14L5, SELENOV, SEMA3G, SEMA4D, SF3B4, SGCA, SH3RF3, SHANK3, SIX6, SLC15A1, SLC25A2, SLC25A24, SLC25A47, SLC26A1, SLC26A10P, SLC39A5, SLC46A2, SLC52A2, SLC5A11, SLC6A12, SLC6A3, SLIT2, SMIM11,
SMIM5, SNHG14, SNHG9, SNORA15, SNORA16B, SNORA20, SNORA27, SNORA28, SNORA2A, SNORA31, SNORA36C, SNORA4, SNORA47, SNORA56, SNORA59A, SNORA59B, SNORA60, SNORA63, SNORA70G, SNORA74A, SNORA74B, SNORD101, SNORD102, SNORD115-11, SNORD115-18,
SNORD115-19, SNORD115-29, SNORD116-12, SNORD119, SNORD11B, SNORD21, SNORD34, SNORD35A, SNORD38B, SNORD42A, SNORD4B, SNORD51, SNORD57, SNORD66, SNORD70, SNORD71, SNORD80, SNORD82, SNORD88A, SNORD88B, SOAT2, SORCS2, SOX30, SOX7, SP5,
SPIN1, SRCIN1, SUMO4, SUPT6H, SURF1, SURF2, SUSD3, SYNE3, SYT5, TAF1D, TBC1D30, TBX15, TBX19, TCIRG1, TDRD12, TMEM121B, TMEM230, TMEM277P, TNK2, TNNI3, TPTE, TRAK1, TRIL, TRIM44, TRIM55,
TRIM67, TSHZ3, TSNARE1, TSSK1B, TST, TUBB2B, TUBGCP6, UBE2M, URB1, URB1-DT, USH1G, USP20, VIL1, VLDLR, VSX2, WNK2, WNT7A, XYLB, YARS1, YBX2, ZC3H10, ZCCHC14, ZFP3, ZNF135, ZNF20,
ZNF211, ZNF281, ZNF292, ZNF383, ZNF385A, ZNF469, ZNF473CR, ZNF512B, ZNF562, ZNF563, ZNF593, ZNF835, ZSCAN29
